GO term: ligase activity, forming phosphoric ester bonds
Species: Canis lupus familiaris
Database: Gene Ontology annotations
Description: Catalysis of the joining of two molecules, or two groups within a single molecule, via a phosphoric ester bond, with the concomitant hydrolysis of the diphosphate bond in ATP or a similar triphosphate.
Identifier: GO:0016886
Parent terms: is a ligase activity
Child terms with annotated genes: DNA ligase activity (3); RNA-3'-phosphate cyclase activity (1); RNA ligase activity (3); peptide lactyltransferase (ATP-dependent) activity (1)
Aspect: molecular function
Evidence codes: IEA electronic annotation

Genes annotated directly (1):
- RTCB (RNA 2',3'-cyclic phosphate and 5'-OH ligase): enables, IEA

Further genes annotated to more specific terms (7):
- AARS2 (alanyl-tRNA synthetase 2, mitochondrial)
- LIG1 (DNA ligase 1)
- LIG3 (DNA ligase 3)
- LIG4 (DNA ligase 4)
- RLIG1 (RNA 5'-phosphate and 3'-OH ligase 1)
- RTCA (RNA 3'-terminal phosphate cyclase)
- TSLIG1 (tRNA splicing ligase complex subunit 1)
